Organism: Homo sapiens
Source: Enrichr library Jensen DISEASES Experimental 2025
Set type: genes associated with a disease
Resource: http://diseases.jensenlab.org/

Genes (76):
ABHD8, ANKLE1, ANO8, ATM, ATP1B2, B3GALT4, BABAM1, BST2, C11orf65, C12orf43, CCDC194, CCDC91, CD68, CLPTM1L, COL11A2, CUTA, DAXX, DDA1, DNAH2, EFNB3, EIF4A1, EN1, EXPH5, FXR2, GHSR,
GTPBP3, HNF1A, HSD17B8, KIFC1, LRRN2, MDM4, MLLT10, MPDU1, MRPL34, MVB12A, MYO9B, NR2F6, OASL, OCEL1, PFDN6, PHF1, PLVAP, POGLUT3, PPP1CB, PTHLH, RGL2, RING1, RPS18, RXRB, SAT2,
SENP3, SHBG, SKIDA1, SLC12A7, SLC39A7, SLC6A18, SLC6A19, SOX15, SPDYA, SPPL3, SYNGAP1, TAPBP, TERT, TMEM221, TNFSF10, TOGARAM2, TP53, TRMT61B, TRPS1, USE1, USHBP1, VPS52, WDR43, WDR46, WRAP53,
ZBTB22

Set: TRIPLE-RECEPTOR NEGATIVE BREAST CANCER
